Set: regulation of tumor necrosis factor-mediated signaling pathway
Species: Homo sapiens
Database: Harmonizome dataset GO Biological Process Annotations 2025
Description: Any process that modulates the rate or extent of the tumor necrosis factor-mediated signaling pathway. The tumor necrosis factor-mediated signaling pathway is the series of molecular signals generated as a consequence of tumor necrosis factor binding to a cell surface receptor. (Gene Ontology, GO_0010803)
Link: http://amigo.geneontology.org/amigo/term/GO:0010803
Set type: biological process
Association: gene-biological process associations from curated gene annotations
Measurement: association by literature curation

Genes (51):
ADAM17, ADIPOQ, APOA1, BIRC7, CARD16, CARD8, CASP1, CASP4, CASP8, CCDC3, CPNE1, CYLD, DICER1, F2RL1, GAS6, GPS2, GSTP1, H2BC11, HIPK1, HSPA1A, HSPA1B, IKBKB, LAPTM5, MAPKAPK2, MIB2,
MMP8, NAIP, NLRP2B, OTULIN, PELI3, PPP2CB, PRKN, PTPN2, PYCARD, PYDC1, PYDC2, RFFL, SHARPIN, SPATA2, SPHK1, SPPL2A, SPPL2B, SYK, TMC8, TNFAIP3, TRAIP, TRIM32, UBE2K, ULK1, XIAP,
ZNF675
